thick pulmonary valve
Mus musculus (genes given as human orthologs), Harmonizome dataset MPO Gene-Phenotype Associations

an increase in the ratio of the pulmonary valve wall thickness to the pulmonary artery wall thickness (Mammalian Phenotype Ontology, MP_0010601)

Link: http://www.informatics.jax.org/searches/Phat.cgi?id=MP:0010601
Set type: phenotype
Association: gene-phenotype associations from phenotyping studies of knockout mice
Measurement: association by various assays depending on phenotype

Genes (11):
- ZFPM2 (zinc finger protein, FOG family member 2)
- PLCE1 (phospholipase C epsilon 1)
- NTF3 (neurotrophin 3)
- TGFB2 (transforming growth factor beta 2)
- ACKR3 (atypical chemokine receptor 3)
- GJA1 (gap junction protein alpha 1)
- GATA4 (GATA binding protein 4)
- ADAM17 (ADAM metallopeptidase domain 17)
- EFNB2 (ephrin B2)
- ADAM19 (ADAM metallopeptidase domain 19)
- FOXC1 (forkhead box C1)
